Organism: Homo sapiens
Source: GTRD 20.06 (part 6 of 6)
Method: at least one ChIP-seq meta-cluster of the factor in the promoter, -1000 to +100 bp from the transcription start site

Bound genes, continued:
MFSD11, LTBP2, ENSG00000268643, CRHR1, AC007996.1, HTR3A, NPRL3, CDK10, NEK2, AC116351.2, ACACB, C19orf73, ENSG00000261067, FAM161A, NRBP2, BCDIN3D-AS1, AC034102.6, LINC01126, PPP1R2, COL13A1, TIMM23B, NCAPG2, FITM2, PPAN-P2RY11, ALG1,
SIX4, ENSG00000264834, ZNF180, RFXAP, SLC32A1, TNFRSF10C, AC008750.5, POLA1, CALCR, ENSG00000283356, PDCL3, VPS8, ZMIZ1, AC020922.3, CCSAP, FRK, SMS, RFC2, NEMP1, ENSG00000232725, ENSG00000238287, RALGPS2, MTSS2, APLF, MIR4479,
LIF-AS2, ENSG00000237021, XPC, ENSG00000235079, RRAS2, CAMK4, HCG27, AL359764.1, FBXL19, PAK5, SLC35D4, GAS6, STRC, FECH, DICER1-AS1, AC005332.4, MKNK2, ARMC8, BSDC1, PRIM2, DEPP1, TOM1, AC020891.1, PCSK1, ENSG00000267691,
IL1RAP, ENSG00000283580, RPLP0P2, PDZD4, DEPDC1-AS1, SEPTIN5, ITPK1, PEX13, CFAP161, MAPK8IP2, SYNM, SMAD2, CDC42EP5, ENSG00000272994, SLIT2, ELF3, CSNK1D, HOXD11, SART3, AK9, ISCA1, DSP, ARF5, CHAF1A, ADK,
EMX2OS, LINC02018, CNN2, RAB24, AC007405.3, AD000671.3, ENSG00000273129, AC012456.1, GLIPR2, ENSG00000228111, FAM111B, LINC03013, GPR162, SARDH, HAPSTR1, AUP1, RNU4-59P, KANK4, ENSG00000272081, LHFPL2, PRMT7, GRB2, PLA2G4E-AS1, AC009570.1, GFY,
ABI3BP, PSMA7, MIEN1, ENSG00000259088, PRIM1, DGCR8, SEMA4B, PMP22, RTN2, FAF2, EMP2, AKT1S1, AC024267.6, ARHGAP31, ENSG00000183308, SLC25A11, RNA5SP257, TYSND1, AC025437.4, SIGLEC11, ENSG00000280109, BAIAP3, STX4, EPB41L2, PLEKHA1,
CCDC134, ACBD7, TOMM7, SLC6A2, GDI1, ENSG00000206417, ISCA2, SOX12, MTARC1, LOC124905176, PCBD2, GRM4, SLC25A18, UBAP1, SEC61B, SMASR, Z82243.1, KRABD2, AL357314.1, ZNF652, PUS7L, SOS1, ASH2L, ILF2, RUNDC3A,
FHL3, PDE6D, CD22, OSER1, SUPT16H, DSEL-AS1, AC068831.6, TMEM45A, EPB41L3, CCDC190, APP, ENSG00000270876, CENPQ, ENSG00000215177, YPEL5, AL807752.3, YES1, ENSG00000226744, ACVR1, ALDOA, ATP7B, PCTP, AC073896.4, COQ10B, MIR4519,
MTHFD1L, EXOC6B, NEUROD2, GRK3, PLAUR, AL590644.1, RPS20, PIK3IP1, FRG1, NOL10, FGD3, PTGFR, ACVR2B, ENSG00000279069, PREX2, ITGB3BP, ENSG00000265916, RHO, LOC101927896, NGRN, CCDC28A, POLR1E, AHI1-DT, BCAP29, FAM43A,
CKMT2-AS1, PICK1, DDIT4L, AC130371.2, SIGLEC1, CRLS1, PRDM2, ARHGEF7-AS2, USP21, KCNJ10, IRX4, COL6A4P1, PXN-AS1, SERF2, ENSG00000231584, HEXD, ENSG00000260899, AC008763.1, ALK, POLB, RBM25, ATIC, TAB1, ARPC5, SNRNP40,
TRAPPC3, CD44, FRAS1, DKFZP434A062, KCNIP2, PRICKLE3, SPTLC2, CTPS1, ENSG00000269460, RPL5, CYP20A1, PTER, RNU6-287P, LINC00869, TMTC4, FANCI, THAP10, DENND4B, SBF1, SEMA7A, SDCBP2, LINC01563, USP36, PEMT, ENSG00000236136,
ISM1, MYOCD, COA5, PIGW, CADM4, ENSG00000275406, LOC127814295, CORIN, EBF4, SCYL3, AC246787.2, ZC3H4, LTN1, ENSG00000259685, DCLK3, ATF7IP, CEP72, C19orf44, AC079447.1, PELI1, SAAL1, MNMIP1, KCNH3, EFNA2, MRPS26,
TRIP6, RO60, TDRD3, PPFIBP1, PLS3, DRD1, AK2, CNTNAP3B, TSPOAP1-AS1, PGLS-DT, AGGF1, SLC38A4-AS1, NUMBL, VMAC, EXOC8, NAPA, SLC30A9, LOC101929657, AC013394.1, SMDT1, AC013565.3, RPL35, LINC00165, PET117, USP6NL,
SET, GGCTP1, CHP1, URB2, AC083843.2, PFDN6, SLC11A2, RALGAPB, HTR1A, ENSG00000273066, ENSG00000275038, OLIG2, SNAPC2, VTRNA1-1, DHDDS, C5orf15, ZNF528-AS1, AC107294.3, ADAP2, NDUFC2-KCTD14, PBK, PGF, CAPN15, DMWD, AC055811.3,
ADH5, ENSG00000279174, CBX2, ARRB2, AL513542.1, NIT2, RPH3A, ENSG00000277583, KPNA5, LRRN4CL, AL135787.1, UAP1, LOC105372558, ICA1, ARHGAP32, SNX10, PFKP, MAP3K15, ZNF703, C11orf58, ZFP36, SLC38A4, HIGD2A, FRYL, COMMD3-BMI1,
LARGE1, EPN2, ZNF16, ZNF295-AS1, CAMKK2, ENSG00000271949, SCIN, F11R, ZNF44, PRPS1, ALDH1L1-AS2, NDE1, ENSG00000180385, LRRC78P, ENSG00000269019, MRPL21, SPON2, MIR4500HG, AC007029.1, SEC24A, COMMD5P1, HNRNPA0, MROH3P, SLC66A3, IDS,
TEKT3, CHRD, ESRP1, ENSG00000250529, CSE1L, VWA5A, ARID3B, ENSG00000233766, VDAC3, MTMR10, LBX2, SLC9A2, H4C2, ENSG00000234076, NEK11, NOAZFP, RPS16, CCDC83, ANP32E, ZNF701, ENSG00000214559, CROT, SUPT5H, MIR320A, COX10,
CYB561A3, ANKRD18B, DAPK3, SLC11A1, NUDT2, FAM114A1, ITGB1BP1, ATP6V1G2-DDX39B, COX10-DT, CXXC1, PRPF4, NDUFB2, NELL2, NUFIP2, PPP1R11, CSK, SERP2, B3GAT2, LINC02236, BLVRB, CD6, PGRMC2, AC116913.1, NHSL2, AC145207.2,
SLC8B1, AURKB, ENSG00000260443, ENSG00000281311, ENSG00000279673, ITLN1, ENSG00000275157, GIPC2, HDAC7, MIR4672, PNKD, SMOC1, NICN1, MIR6090, ZNF160, ENSG00000276141, TMEM151B, PAX8, NPAS1, SLAIN1, PPIP5K2, AC013553.4, ERLIN2, ENSG00000272170, CCZ1B,
GOLGA8A, CCNI2, HMGB3, SMIM29, ATG4D, CERS6, LOC102723834, ENSG00000259753, TMEM44, MIPEPP3, NDUFA8, HRCT1, AL031710.2, CACNG8, ZC3H12D, RHOF, C1GALT1, C3AR1, ABCG4, ZNF121, AC090912.1, FRS3, IL12RB2, LINC00355, LCNL1,
FBXL4, AC092667.1, TEDC2, NAT1, G0S2, SCNN1G, SAXO1, SZT2, ENSG00000279983, SCLY, AL392046.1, ATP2B2, RIOX1, QARS1, GATA6, TAPT1, AC008738.1, RHEBL1, HDLBP, PLIN3, ATF6-DT, COQ10A, NCAM1-AS2, MAN2A2, ENSG00000233672,
ELAVL1, CFAP54, AP4S1, NUTM1, COQ8A, ENSG00000264148, CRKL, TMEM37, DNAJB1, RCAN1, ZNF433-AS1, MTX1, ATP6V0CP3, SNRPC, SNORD95, C5orf34, CIBAR1-DT, GET4, CHRNA4, AC017100.1, CEP89, ART1, ATP8B3, SACK1A, RBL2,
DUSP12, SEPTIN10, SIRT3, LRRC37B, ZNF724, ENSG00000251011, ARSG, CAPG, ALKBH3, PTPRO, TMEM52, PTP4A3, TRAPPC2, ABCF3, ENSG00000280367, CANX, ENSG00000229282, PAFAH1B2, MRPL33, ERVK3-1, MFF-DT, POLR3F, ENSG00000280734, PRKACA, LAMB3,
PAMR1, GRHL3, CD151, MIR1915, DPYSL5, C21orf91, CABP1-DT, FAM168A, PHACTR3, NPHS1, LRRC23, ENSG00000273004, ENSG00000232098, ENSG00000225745, AP2S1, AKAP3, RN7SL399P, EXD2, SETDB1, FBXL13, IFT74-AS1, NT5DC4, ENSG00000267314, LONP1, CPSF3,
ZNF559, CAV2-DT, DHODH, TVP23C-CDRT4, ENPP3, TSKU, PAK2, SLC35G1, PCP4, ANKRD29, DYNC1LI1, MRPS9-AS1, CCDC74A, ING3, TMED9, LAMC2, ENSG00000257159, U2AF2, DESI1, CTR9, H2BC18, VPS37A, MAST3, RFFL, COMMD6,
COPS6, ENSG00000267598, LINC03040, AC132872.1, C11orf96, NXF1, DENND6B, CLCNKB, AC098614.1, NIBAN3, C8orf44, MYO9A, KRT73, FAM47E, TNFRSF19, CDYL2, SIM1, PERM1, BLOC1S4, TMEM208, MIR3661, PTPRN, NAXD, AC136628.4, CNTNAP3,
CERS5, SHLD3, ZNF613, ZNF503, TRMT13, ZFTA, LOC105373974, ZNF155, RNF180, TAGLN2, FANK1, RAP1GAP2, GTF2A2, BICRA, SRRM5, TAF9, ZBED8, ENSG00000256717, ANKRD40, FZD6, ANKRD34A, RIT2, RAB31, PELP1-DT, ZNF649,
ENSG00000278995, RTEL1, ENSG00000260031, KRT7-AS, DCAF15, TRMO, ALKBH8, WRN, CENPL, ERI3, FMNL3, ENSG00000249669, HADH, LIG1, DOP1B, INSIG1-DT, TMEM8B, MSMO1, RAB3B, ENSG00000256966, TOR2A, MIR6731, IFI27L2, SSC4D, C1QTNF1-AS1,
P2RX7, ETV4, AC104506.1, AGAP3, GTF2E1, GPR12, NAAA, RN7SL346P, USP24, NET1, ENSG00000228782, LINC00639, VPS16, STX6, TMEM184A, C8orf48, SLC25A26, ZNF449, KHDRBS3, SDHAP4, USP10, HTATSF1, SP2, ENSG00000233590, SNORA77B,
DMKN, SFT2D2, KRT7, ERCC6L2-AS1, WASF3, NINJ2-AS1, ENSG00000248925, COX11, RBMX2, UROD, EIF2B4, HLX-AS1, NSD2, HEXIM2, CDC37L1-DT, RNVU1-2, PKM, CBFA2T2, NEK1, ENSG00000259171, TOB2, AC104532.2, ZNF467, SPECC1-DT, LTA4H,
AC026688.2, LRRC7, HPCA, ZNF23, METTL6, MOV10L1, DYNLT3, CBR4, AC004895.1, CTDP1-DT, LRCH1, TTC21B, FOXN3, VEZF1, VWA1, PPP1R3D, ENSG00000260641, GVQW3, FKBP3, RELL2, TRIM3, PHB1, SLC39A2, DOCK8, MXD4,
SYNPR, CCNJ, SLK, LOC100129923, TLR10, TBC1D5, ZNF385B, TMEM82, CTCF, AP003396.3, AC147067.1, RNA5SP324, ENSG00000245910, CCDC125, MSANTD2-AS1, NANP, TGFB1I1, PPP6R3, CA4, LYST, PHF24, SLC1A3, AC005229.4, ERICH4, VPS33B-DT,
ENSG00000255966, SYCP2, VSX1, TIPE1, CHMP3, AL023803.3, H3-3B, VASN, TRPC4AP, ROBO3, SDE2, OASL, BNIP3L, LINC02762, DNAAF19, POU4F1, NCK2, ZNF12, ENSG00000229944, ENSG00000188459, DBNDD1, ZNF140, TUT4, IZUMO4, APEX2,
TFAM, CBY1, NOMO2, FAM20C, NPHP3, ENSG00000235586, YDJC, AL118558.3, AC105137.2, FXYD4, GPR132, IRF2BP2, AC025262.1, UCKL1, MTMR1, PPARD, NOPCHAP1, CENPW, ENSG00000270604, ENSG00000261886, SNAP25-AS1, ARID4A, KSR1, ENSG00000215317, ENSG00000276528,
YTHDF1, PAFAH1B1, DENND2C, ZEB1-AS1, SMG1, CCDC102B, BICRAL, SETMAR, WDR24, MON1A, CTSA, ATP5MK, SYS1, ZBTB49, TRAJ25, ENSG00000232022, NPFFR2, DUSP26, TMEM263-DT, EDN3, COPS5, ENSG00000257681, DNM1, DGCR6L, TLK1,
SLC46A2, MAPK14, ZCCHC24, KDM3A, PDXP, OR6C70, GOLGA7B-DT, ENSG00000275630, SNX24, CC2D1A, HRH1, NTAQ1, TAF1D, CFD, SLC16A14, AC004803.1, AC012510.1, TMCO4, LRRC14, PFKL, COG6, KIAA0232, CEACAM7, FAM124A, KCNQ3,
TRAJ26, ETV2, MRRF, RNU1-1, SCAMP1, SNTB2, LOC101929106, ANKS1A, FAM76B, ASTE1, ENSG00000272172, TGM2, PRDX5, PDE7A, PHKG2, MIR1976, LOC105374971, AP1AR, POP4, IGDCC4, YBX3, RETREG2, TMEM221, SLAIN2, RANBP9,
NANOS3, GATAD2A, SNTA1, ENSG00000272086, ELP5, FAR1, SDAD1, SMIM15, AP001198.2, ENSG00000260123, HOXC-AS2, BTC, LRRC55, ACBD4, SUCLG2-DT, SULT1C2, CAMTA2, UNC5C, RGMB-AS1, AL035404.2, SLC25A32, PCSK6-AS1, AC116036.2, FGF22, CCDC28A-AS1,
ITGA1, PYGO2, CLASRP, MEGF11, PDLIM5, RUFY4, SEMA3A, NEK8, PUM1, JAM2, MDN1, CCND3, CLBA1, AL139246.4, PRXL2C, LRRN2, AP001972.4, ENSG00000251670, RPL35AP17, VSNL1, AL157888.1, UBE2Q2, CARMIL3, BCAR3, DSCAML1,
SLC47A2, AC034102.7, AMD1, CHRNG, MDH1B, TWIST2, TMSB4X, AC051619.7, TMEM14B, SLC7A2, AKAP8L, AC078929.1, CTIF, PDLIM7, OTUD5, ADARB2, CFAP299, SCAF4, ITGAL, GET3, KSR2, AC073569.3, LPCAT4, LINC01623, MCCC2,
ENSG00000215790, LRP2BP, C2CD4C, SLC30A3, PDCD6IPP2, IVD, PTMS, PDPN, ENSG00000279742, SNHG19, SMIM14-DT, B3GALT9, CDK2AP2, DMC1, AC073842.2, ENSG00000227438, THAP8, KCNH8, ENSG00000272734, ITGB1-DT, VASP, SSTR2, TFAP2C, GARRE1, EMC10,
ZMYM1, ENSG00000231840, TARDBP, SNORA73A, NAE1, NCOA3, DCAF11, PUM3, C1QL4, LDLRAD2, VOPP1, EFL1, HOXB13, ACOXL, TSPOAP1, DHRS4, EFCAB10, ASPG, ENSG00000260219, ENSG00000283233, HLF, EXD3, LHX2, MYH7B, HEY2-AS1,
LINC00652, F7, SRP68, HIBADH, CENPM, WASHC3, TPT1, AC010761.2, INTS6L-AS1, XKR4, DNAJC5B, SLC39A3, SLC16A6, ENSG00000262583, MIB2, ZNF503-AS2, AL034548.1, LINC03057, GPBP1, CLUH, PJVK, PRNT, POPDC1, ENSG00000245552, ANAPC1,
ENSG00000250432, HOXA10-HOXA9, TBKBP1, AC004882.2, CRABP2, RAB5C, TBX6, RPUSD1, AC007686.3, LIFR-AS1, LIN37, TPRKB, DNAJC14, MSI2, NOD1, RASIP1, RAD9A, CS, PIP4P1, ASB16-AS1, ARSK, RRBP1, KRT80, ENSG00000235280, ITIH4,
POFUT4, ZNF687, FAM149B1, HAVCR2, RPL3, UTP18, YJU2, SEMA3E, ENSG00000120709, CIMAP3, AC015813.4, AC011374.1, CLN6, TRIM37, NFX1, METTL21A, KCTD19, MEIG1, METRNL, RNU2-43P, RAB1B, KMT5B, DCTN4, ERBB2, CCDC86,
CTDSPL, ATN1, PADI4, RB1, KLHL11, ARHGEF4-AS1, TBPL1, ZMYND19, SMG1P3, BTG1, PTGS1, ENSG00000233170, CYP39A1, ASCC1, GCLM, CSPG5, TG, RBM27-POU4F3, LRRC9, ENSG00000272822, RPRD1B, RGS14, FOXP1, DEK, CUZD1,
PIK3R1, ARL6IP4, H1-0, NVL, HAUS7, DENR, EIF2D, RNVU1-2A, ZNF436, CDC37L1, CNOT9, ENSG00000279431, SMO, NHSL3, UQCC6, DARS1, NECAP1, RPP21, PSMD8, DLG2, AL031600.3, C3orf52, COXFA4, NKIRAS2, OSTM1,
DDX52, ENSG00000257402, NDUFA9, LOC283299, RORC, FBRSL1, CTU2, PIGH, HSPA5-DT, GATA3-AS1, WIF1, ADSL, ENSG00000254732, ZSWIM5, TNFAIP3, CLASP1, GFOD2, ENSG00000277653, TNFRSF1A, EFCAB5, TSC22D2, NR1D1, KRABD5, ARHGEF2-AS2, MRPL36,
ENSG00000236710, IK, ALDH1B1, PSTPIP2, KDELR2, SLC39A8, PIK3R4, PHF12, NFYC, TMC7, POM121C, ENSG00000272663, AL355001.2, IFNAR2, AL049840.3, ENSG00000225513, MXI1, C1QTNF6, UBE2Q2P13, ENSG00000252139, B4GALT1-AS1, TMEM18, PPM1F, MCOLN2, TRAJ56,
IPO9-AS1, GRK6, LOC101929021, DLGAP4-AS1, RPS3A, SFXN2, AP001005.3, EEF1B2, AC134682.1, MRPL30, PXDC1, ENSG00000205971, MMAB, TRIM27, ENSG00000243479, RN7SL521P, ENSG00000260669, AC025287.2, ENSG00000248092, STC2, SMARCC2, AC104564.4, WNT3A, GRIA2, TTC4,
TTC31, RAB30, DCPH1, ENSG00000273724, EXOSC2, ENSG00000256827, DMRTA1, RNU4-86P, BOC, TF, WRAP73, GPALPP1, SETDB2, TM2D3, SLC22A4, ENSG00000137843, ZDHHC21, ENSG00000270748, OXCT1, GRPEL2, TAS1R3, COLQ, ZNF850-DT, BAZ1A-AS1, AL592494.2,
AC008403.3, AAR2, ENSG00000239881, PIMREG, SNHG33, UQCRB-AS1, FBXL7, RNU5A-1, ZNF669, NECAP2, ABHD2, ENSG00000249572, RNF213, CEPT1, AP001269.4, CA13, TMOD2, MTHFSD, MRPS23, TMEM230, SH3GLB1, LDC1P, RWDD3-DT, ATP1A1, AP001178.1,
ZNF622, GSDMA, TIPARP, ENSG00000279459, FRMD8, SECISBP2, PISD, ENSG00000228288, RTEL1-TNFRSF6B, ENSG00000266202, LGI1, MIR194-2HG, ENSG00000226419, GRWD1, TOP1MT, H1-9P, TRIM11, SNHG16, OTULIN-DT, TEDC2-AS1, CAPN10, FSTL3, RAN, ALDH1A2, PRKCH,
GAB1, PDCD6IP, NAB1, CAPNS1, OSCAR, AP001189.3, LINC01278, ENSG00000228801, RPL6, ENSG00000276609, IQGAP1, LINC02420, KLK10, LINC02381, CHAC2, TSNAXIP1, TLCD4, TERF2, FXR2, ENSG00000238164, RPL10, MLX, AKNA, AL022313.2, COX6CP18,
PRR22, LNX2, LGR6, AC067960.1, AKR1B1, TOMM34, ZBTB5, CCDC30, RPL37, SSH2, CORO1C, ENSG00000236936, TMLHE, TRIM28, GPATCH2L, TXNRD3, ENSG00000267952, CYP2R1, MED28-DT, NDUFS1, CD46, NEK9, RTL10, CXCR4, DNAJC5,
ENSG00000245904, PPCDC, SMAGP, BRI3, SFXN3, NME7, MIR4492, LTC4S, MTMR9LP, ZNF544, RNFT2, MIR4736, ANKRD11-DT, YPEL4, MCC, CCDC39-AS1, RBM22, ENSG00000256500, PITPNM1, JPH1, RBFOX3, DISP3, DCTPP1, IGF2BP2, RNF44,
RPS5P5, THEM4, P4HA1, LINC01664, RAB25, ENSG00000274760, NMRAL1, AC138932.5, SETD2, MECR, EIF3I, MPIG6B, CPLX1, TEX38, NAGLU, HSPA9, PEX11G, ENSG00000279257, LRAT, FAM86FP, ENSG00000231793, NUDT3, ELL3, ENSG00000271022, DENND6A,
MAP3K6, SYNCRIP, LARP4, LHX4, AC009560.1, KARS1, TMEM106C, ENSG00000250762, TLE2, GRPEL1, ZRANB2, PRR4, CAPS2, ENSG00000279901, STK36, OXA1L-DT, RASA3, PBX2, ENSG00000237268, PAN2, ALDH3A2, KCNIP3, THEM6, RIOX2, SLC25A37,
TBC1D30, TBL1XR1, UBAP2, COG3, FARP1, AF213884.3, AL683887.1, SASS6, ENSG00000237158, AL158151.3, ACKR2, HCG25, DLD, AC005342.1, AF106564.1, STON1-GTF2A1L, SGCA, IQCH-AS1, EPHA5-AS1, AP002770.1, LINC01431, MMGT1, TRMT10C, SRP14, TREX2,
PACRGL, ENSG00000265794, HAT1, RPA2, RNU6-908P, PITX2, RNF208, CDKN3, LRRC49, STARD13-AS, UBE2L5, EGLN3, HYI-AS1, NEIL3, FRMPD4, TMEM185B, SLC6A6, PDPR, PDE4B, RTN4IP1, ABCB8, YME1L1, NSDHL, CALCOCO1, RPL24,
IARS2, HOXA3, GPRASP1, APOE, UBP1, BEND5, MNT, MIR3909, ENSG00000214796, GGT6, DNMBP-AS1, CCNA1, MAP3K20, ENSG00000235924, FMN1, DBH, GEMIN7, DNAJA3, RPL13A, KCNB2, C19orf12, ZNF112, GAMT, MIR4746, PKD1P6,
LIPG, RALGAPA1, TUFT1, EEF2K, CEMIP2, MYCBP, RGS6, PEPD, GRID1, CEP63, MIR4754, MPZL3, SGO2, ENSG00000225857, INAFM2, PODXL2, AC011840.4, ZNF593, KIRREL1, MRM1, ATP2B1-AS1, STT3A, AC015802.4, ENSG00000237601, PRPF40A,
ENSG00000231417, ENSG00000237380, AC092162.2, TIGD6, CEP76, TIA1, PLAC9, USP1, TMEM134, CLSPN, PRKAR2A-AS1, PIM1, GPS1, JAGN1, C5orf22, AL021878.2, AL359258.2, SATB2, LINC01844, MAB21L4, TELO2, PFKFB2, SHFL, FLNB, GPR35,
UBTF, SMIM10L2B, CSRNP3, MYO5A, ATXN7L2, EML5, MINDY1, RNF4, LOC124904963, ACVR2A, PTPRJ, ENSG00000272277, C11orf71, GARIN5B, YWHAE, TMEM39B, MAF, DCUN1D1, CCDC88A, KLHL28, TCP11L2, DMTN, ENSG00000257129, EFCAB14-AS1, SUMF2,
CLDN4, ESR1, NR2E1, AL354811.1, BBS7-DT, LOC105371062, RNF216, KLK15, LOC730098, ZNF217, PRTFDC1, GFI1B, MBOAT2, ZNF572, RTTN, POLR2D, LRATD1, EXOSC6, PRMT8, IMPA2, ADM, TRAF3IP2-AS1, ENSG00000260519, ENSG00000282996, RASSF6,
GNAZ, ADAM10, SNAP23, PPP1R3E, TMEM184C, TAPBP, ENSG00000271380, USF3, ENSG00000232687, MAPK10, AC099811.5, EML3, TNRC6A, TMEM143, ENSG00000228330, Z99774.1, SPRTN, LLGL2, YJU2B, HOXB2, CLPTM1L, LCA5L, MRPL58, RANBP3-DT, ENSG00000256591,
ENSG00000258704, GTF2A1-AS1, ARG2, AL358781.1, PROCR, MED6, NOP16, MTREX, ENSG00000269755, ENSG00000228265, ENSG00000271576, RAD51, TMEM200B, RAC1, TRBV8-1, NUTM2A-AS1, DFFB, TMEM39A, PLA2G4C, ZNF778, ENSG00000259275, RPS4XP16, RAB11A, MIR1537, SERPIND1,
KDM5A, NEFM, ZNF598, ENSG00000227775, UTP25, OPHN1, PTPRZ1, HAPLN1, PTPRK, PIH1D2, SPIN1, LOC124902629, LYPD5, PDHX, SKAP1, HSD17B2, SMTNL2, MDK, NECAB2, TMEM42, MOCS2-DT, C1orf56, HIF1A, PALM2, MIR6846,
CERS4, PARG, C6orf47, TMEM79, TOR4A, AC092171.4, HBEGF, ORAI1, ZNF540, NRP1, TTI1, SCARA3, SLC47A1, EAF2, FMR1, ENSG00000273998, AC092811.1, AIDA, SURF6, TM7SF3, AL390778.2, IER3IP1, ENSG00000226856, MUS81, ISLR2,
MYL5, FOSL2, METTL2B, SAYSD1, KIAA1217, ENSG00000268790, CDKL2, ZNF623, NPPC, LSM4, AL731577.2, ARHGAP27, SMARCAD1-DT, CEP350, TTC41P, CENPX, PTPN6, AC073657.1, CUTC, KLK1, WDR45, ENSG00000265008, WT1-AS, CCT4, AL356740.3,
ENSG00000214546, CUL3, PRKCQ, CELP, ARHGEF25, HNF4A, LINC02914, DNAJB11, ENSG00000272459, MYOF, EMD, PLPP3, TMEM165, HOXA13, RAB8B, ANXA6, CENPBD1P, ENSG00000270607, LSM12, METTL22, LARGE1-AS1, NBDY, MAGI2, CCDC9B, NFE2,
RBMS3-AS3, MAP3K14, IGF2BP1, PPP4R3A, ENSG00000279353, CEP83-DT, MRPS30, AC025766.1, SGK3, MCM7, EGLN1, LARGE2, KLC1, CLUL1, CLPTM1, ST8SIA5-DT, TAOK2, XXYLT1, AREG, ENSG00000279621, FBXL16, LINC01823, TRMT61A, ENSG00000255872, DUSP10,
PCLO, SLC43A1, MIR100HG, CMC2, LIG3, EFNA5, ATPAF2, TSNAX-DISC1, LTBP3, FAM220A, ZBED11, ANO4, KCNJ5-AS1, SLC35B3, MTG2, CYP51A1, ATP6V1B1, ENSG00000259826, SNX11, DYNLT4, NDUFS2, LINC01101, GGH, FERRY3, AC068675.1,
ENSG00000229485, ENSG00000260874, SRGAP2B, HOTAIRM1, ZC2HC1C, CREB5, URGCP, RADIL, CA12, HSPA8, SBDS, AC114956.3, USB1, GGA2, LRP4-AS1, AP006621.2, NT5DC2, DGKQ, ENSG00000232480, ETFBKMT, HEXIM1, ENSG00000230216, ENSG00000274721, COL4A6, FICD,
RBM15, CARS2, YTHDF2, RAB11B, MAPK3, LUC7L3, B4GALT7, RNVU1-14, HNRNPD, AC108134.3, PRDM10, LOC100506474, THBS4, ENSG00000269961, ZNF300, ZNF579, MROH1, GATC, SMC3, GNL3, ATG14, UNKL, AC015912.3, ATP6V1H, MIR6853,
AC023794.6, MED7, KATNIP, SLFN11, MRPL40, TPM3, FAT3, ST20, SCRIB, ENSG00000259054, SCN3B, MTIF2, ENSG00000243501, ENSG00000263917, PDIA5, MYL3, GRM8, CRYBA2, MTX2, TXN, DPF3, DGUOK, TBCD, AC022558.2, CCSER2,
AL162311.3, DCST2, ENSG00000253618, BCL7B, TMED7-TICAM2, WDFY1, U47924.1, NSD1, UBASH3B, SNUPN, PRKAB1-AS1, CHST8, JMJD4, PITPNM2, CRYAB, ENSG00000250080, TMEM123, MAP3K2, LRRC52-AS1, CAAP1, GAS7, GLUD1P2, ATP12A, ENSG00000243024, HAP1,
GBA2, SLC26A6, IL11, ISYNA1, C5orf52, PRMT5, LINC01972, B9D1, CCDC40, RASSF3-AS1, ENSG00000228323, AP003555.2, COX16, ARHGAP20, RGS17, FOXRED2, ENSG00000273596, MELTF, UGDH, ELN, SLIT3, KBTBD6, NAPEPLD, POLE3, SEC24C,
TPM4, MYH11, SH2D7, NMT1, LRRC75B, ZNF329, RNU6-1, AC144831.1, PTGER2, ENSG00000124593, PTGER3, MTCH1, CIRSR, CAPN7, ZNF691, ROSSALIND, MSH2-OT1, GPATCH2, ERGIC2, LINC00339, ODAD4, DIABLO, AL008635.1, SLC4A2, TXLNA,
PPP1R26-AS1, SSH1, BBLN, AC132872.2, CCNB2, ENSG00000226212, CHST15, COQ7, MIR3663, DKK1, ALG1L9P, AC009720.1, PMAIP1, NIP7, CDK8, DHRS7, PDK4, DGAT2, PTPRE, PTPA, AC115102.1, FOXD2, SMAD6, CTTNBP2, PTCD3,
PI4KB, ZNF25, STAT3, ENSG00000267360, BTN3A3, FZD3, AP4M1, CHURC1-FNTB, CPSF2, TMEM203, LRP10, TMEM65, ENSG00000165121, VASH1, BTBD19, PDXK, MCF2L2, PMEPA1, PLA2G4E, SOX8, PMS2CL, SNORD15A, ENTPD6, SOX13, ENSG00000277199,
ABCE1, ZFP64, CLNS1A, C2orf69, AC233992.3, FLII, PPOX, ZNF771, PHC2, MRPL1, MIR9-1HG, ADAMTSL5, AFAP1L1, TBC1D2, MIR6745, SRSF5, RUSC2, AC079336.1, ZNF529-AS1, BBS12, ZNF880, LOC101927018, ENSG00000243016, KLHL18, RAB3IP,
ENSG00000213026, PLD4, TIMM17B, AC069234.4, SEL1L, DNMT3B, ZCCHC14, PMF1, ENSG00000259788, ENSG00000230910, PAX9, FZD2, GALNT8, TAPT1-AS1, GABPB2, AC105020.5, LINC01502, RITA1, BCL3, ZBTB7A, PLA2G4F, SNAP91, DDX27, ATP5MC3, ENSG00000224032,
BTG3, ALPL, ENSG00000188002, DUSP9, AKIRIN1, SLC2A1-DT, GTF2H5, HAND1, KREMEN2, PSD2, TMEM219, GLT8D2, ZNF252P, GRTP1, EMSY-DT, CFAP20, ENSG00000277966, TIMP2, NIPBL, GUSBP2, TYW3, CEP170B, COG4, CIP2A, RASSF3,
FLI1, KDM6B, PALM2AKAP2, AC084824.4, MIR3928, NYX, ANXA2, ENSG00000204003, FARSA-AS1, MIR3665, ERICH6-AS1, RDM1P5, MGST1, LINC02980, STIM1-AS1, RNF139, AFDN, GATA6-AS1, USP3-AS1, ANKRD13A, PSME2P3, INKA1, MACIR, TMEM50B, ENSG00000257489,
FAM218A, METTL5, RPAP3, FMO4, AGO3, FAM168B, PHTF2, ZNF875, MOB4, VARS1, ENSG00000281881, AC011450.1, DAGLB, SNHG3, GRHL1, PAIP2B, ZNF436-AS1, EMILIN2, RLIG1, LOC107985020, PRKAG1, GOPC, ENSG00000272933, RNF43, YIPF4,
RAD54L, DOCK2, MYL6B-AS1, TXNL4A, ZNF92, GTF3C2, ENSG00000267333, ZBED4, AC008897.2, LRRC37A5P, LSM5, RNF114, ENSG00000260352, PIAS3, NKX6-2, MCPH1-DT, UBE2D1, LINC01767, ADGRA2, NOL6, SCUBE2, UBE3B, FAU, ENSG00000277922, KCNJ2,
TMEM253, NUDT8, AC007292.2, LSM7, ENSG00000253477, RN7SL663P, WDR37, CCDC6, TAP1, EVA1B, PRRT1, ENSG00000224086, POPDC2, ENSG00000260093, POLRMT, LOC124903931, PTGER4, ZNF384, PFDN4P3, RAPGEF5, NUDT6, SYNC, RBM28, ENSG00000182109, PIGB,
PRKAR1A, AL359878.1, TNPO2, WDR31, CNIH2, CALHM3, ENSG00000267110, ZNF562, RAD51D, AL449266.1, EGR3, AIP, AKR1A1, SLC25A44, MYBPH, LOC124904695, FAT1, KDM4A, LTV1, FLYWCH2, CDK16, GLS2, SPCS3-AS1, BLACAT1, SGO1,
RRAS, BTBD10, CAV1, MEPCE, SIVA1, KCNF1, CCDC90B, CTDSPL2, ENSG00000234872, ADAMTS7P4, FERMT1, CEP95, CIMIP6, GFI1, PTPN23, AC023794.5, AC051619.6, NUF2, ACVR2B-AS1, ANGPTL2, ZNF29P, RARG, JMJD7, C2, INO80,
DMXL2, RPL30, ZNF528, PURPL, CBX4, WDR35, IL17RD, ARFGAP2, UNC45A, DEAF1, LOH12CR2, CALHM5, SOS2, ENSG00000280147, TLE4, USP4, LRCH4, DRAM1, PABIR2, PLEKHG6, AC090360.1, LINC02075, ENSG00000278144, UCHL5, HSDL1,
IKZF2, RAPGEF4-AS1, CSGALNACT1-AS1, CHD4, WEE1, ENSG00000214369, ALKBH6, MPC2, BDNF, AC011468.5, YIPF2, SLC38A10, ENSG00000187534, PLAC8, ZGPAT, RCAN3, AL020996.1, NAPB, DNAJC11, MFSD12, ENSG00000226522, SLC30A1, APLN, PROSER3, NEIL2,
AC008507.2, ENSG00000213999, PRSS36, IVNS1ABP, ENSG00000215478, NKAPP1, ENSG00000223813, QTRT1, NT5C2, NCOR2, SLC6A9, TSC22D4, BSN-DT, APH1B, FNDC4, ENSG00000268870, HAGLR, UBL5, PTTG1, PCDH12, SRP72, SLC2A4RG, DNAJC16, LOC105372990, STIMATE,
BCAP31, CCDC82, TET3, AC009779.5, KIF11, AC134349.1, NSFL1C, ASCL5, SAXO6, RPLP0, RPL26P8, IDH1-AS1, CHLSN, NEURL1B, ENSG00000216775, AL162151.1, SOBP, ATP11C, MYOM2, MELK, NALT1, FLJ30679, ADAT3, PARK7, ENSG00000258086,
ENSG00000259775, KLHL10, NFATC2, MCOLN1, AP000894.4, KCNK5, EGFLAM, LRPPRC, CDR2-DT, ENSG00000273345, SDHD, AL359532.1, SORL1, ROCK1, USP46, ENSG00000235944, PTPRU, THOC5, FBXW9, ENSG00000267325, TUSC1, PLCB3, MEIOC, NAMPT-AS1, ARHGAP35,
SMG7, NSMAF, ATP6V0D1-DT, ADORA2B, BBS1, FUT8, ANKRA2, KATNBL1, NEK7, HEMK2, SMARCAD1, CFAP46, QRFPR, TEKT4, OBSL1, FAM32A, LPGAT1-AS1, PRR36, MIR3617, TNFSF12, WDR45B, VWA5B2, GPR149, MIR34B, ZNF546,
SNHG29, NDUFV1, SESN2, SEZ6L, LOC124902847, CFAP418, TUBB2A, POLR2M, AC121761.2, DTX4, ENSG00000237945, KATNA1, TCTA, LZTFL1, ENSG00000283189, POLG-DT, GIPC1, ASIC2, MIR4530, CHRNB1, BSCL2, TTC14, GGCT, FKBP7, CHAF1B,
TBL2, RBM12, ENSG00000262099, HCG18, ENSG00000249219, RPS19, AC019294.3, REXO5, AC233702.9, SLC2A4, ZNF74, KCTD11, RASL10A, TDRP, AC090952.2, SCAI, FBXL3, MAP3K2-DT, PAK4, ETV5, ACO1, RAB7A, TP53TG5, PSMD7-DT, NPDC1,
ARFGEF3, RPS6KA2, DOC2A, MIR6863, TNS1, ATP6AP2, PLEKHG4, TENT5C, MIR4306, RNU6ATAC34P, ZFYVE19, BMAL2, MORC4, RAB6A, CEBPA-DT, CHD3, ICMT, CFL1P1, AL109976.1, MSMP, EFCAB13, PDE4A, PES1, CGRRF1, TRAM1,
TTLL10, EME2, TMED7, LINC00940, DDX55, ACTR6, CD99L2, WBP11, AP001021.3, AC099676.1, IGLV11-55, METTL14, ENSG00000273049, LRRC1, SBF2-AS1, AC009951.5, BKGD, FBXO27, ZBTB7B, ENSG00000267278, FGF18, LINC02981, ENSG00000279617, CPVL, PWP2,
ACY1, TPBG, CCDC9, SSTR5, DENND1B, VSTM2B-DT, GDPD3, ENSG00000227799, LOC646012, TAX1BP3, CCDC149, ENSG00000239332, TOX-DT, CFAP298, LINC01654, CENPH, MARVELD1, LINC02412, AFMID, WNT10B, IFNLR1, IFFO2, SELL, ANKRD13B, C16orf54,
ENSG00000196605, ENSG00000259687, AC005912.2, DDI2, CHN1, SLEAR, BCRP2, DNAJB9, MYO5C, AC004263.1, PTDSS2, PPP1R18, SDC2, RIMOC1, TAGAP-AS1, PASK, STAG1, HIGD1B, ENSG00000228903, ZDHHC2, ENSG00000224441, ENSG00000196826, NACC1, BABAM2, TMEM87B,
PLEKHA3, MORN3, CTTN, EP300, AC008734.2, DPP3, WDR13, TRUB1, GCDH, TOR3A, ENSG00000267416, TGFBR2, RHCG, MED23, EBI3, DAO, NUCB1, ENSG00000100101, KLHL27, RBM38, E2F3, HADHA, NAPG, RPL26, ENSG00000151067,
ENSG00000231920, LHX9, ENSG00000243766, IGHJ6, DNAJC25-GNG10, PTBP1, COX7A2L, CLK3, PRR7, RCOR3, SNORD37, ZBTB39, LOC124903852, PPP6R2, AMFR, SNAI1, SALL1, LINC00687, ATXN2, SLC6A1, AC064807.3, MRPS12, LOC101928093, TRAFD1, AC243585.2,
INTS13, HNRNPH1, EIF3D, ENSG00000266771, AC242426.3, NBPF25P, AC090844.2, AC093702.1, LINC01990, ENSG00000270344, ARHGEF6, IFITM5, COPA, RECQL4, MMUT, PAXIP1, WSB2, EEF2KMT, ENSG00000154874, SETD4, LOC105372969, PAPOLA, SLC35F5, DOCK4, NOL3,
C1orf74, COASY, TMCO2, COL6A1, ENSG00000249494, ZMIZ1-AS1, MCM3, RASSF8-AS1, IFT70A, HTR5A, TMEM132B, KMT2E, TMEM126A, CAV2, ANKRD13D, YPEL3-DT, ACTR3C, HNRNPA2B1, APBB3, TXNDC11, SMIM12, CER1, AC078850.2, LOC112268270, RPS6KA5,
PNMT, ENSG00000272104, PCGF2, SPRYD7, FEZF1, ENSG00000250222, SNAPC4, KRTAP10-10, DACT1, RPL7A, ENSG00000259251, AL035420.3, SFXN1, PFAS, SCARNA2, AGBL5-AS1, AC009041.1, SAP30, ZNF684, AC008622.2, TLNRD1, ENSG00000267751, ENSG00000248127, TMEM50A, UBL7,
ACD, DYNLL2, PHRF1, PROX2, ENSG00000255234, TNK1, BNC2-AS1, TECPR1, AC242988.1, GNG3, GATAD1, IFT88, ASF1A, GNB2, GPR6, ATP23, CDR2L, TRAPPC13, ENSG00000254774, MXRA7, AC020934.2, USE1, CRTC3, NR3C1, GPD1L,
HESX1, ENSG00000255439, LINC01144, COL18A1, AC125613.1, FIZ1, LINC02614, LRP5, ZNF284, NEURL1, PSME2, AC011731.1, ECHDC2, ARL16, CCDC185, SLC4A7, ZNF491, RNF103-CHMP3, NAP1L2, AADAT, FSCN1, ZNF221, RNASEH1, RBM47, AC010325.2,
ELP1, CENPS-CORT, HMX1, POM121, DLG1-AS1, ACSS3, TET1, LINC00479, RETREG1, NRP2, RPAP1, MTND4P6, LOC105371757, AC243547.2, ENSG00000257520, SMG1P1, AC005393.1, FLYWCH1, TMX3, AC139530.3, SERPINE1, CLTA, ATP8B4, KLF2-DT, ADGRG6,
APH1A, LOC100652758, GNAO1-DT, BCOR, ADCY3, LINC01399, CDK11A, AL353708.3, AC009061.1, ENSG00000275559, SUCLG1, PCGF5, ZNF10, UCN, IGSF9B, ZNF425, BCL9, RGS9BP, S100A4, PDZD8, KIAA1549, NPPA, WDR35-DT, UBE2J1, LINC01910,
CUTA, ADGRF5, NOXO1, NDUFA13, TPX2, AC079790.1, MYDGF, LINC02987, AP001453.1, AL359915.1, KCNK6, ENSG00000224647, ENSG00000279075, NCKAP1L, CDX2, AFG3L2, EGR4, FAM181B, AC011465.1, CPTP, PRKRA, TRAPPC6B, USP8, RRM2, QTMAN,
MIR616, EPHB4, OASL2P, ZNF17, AL049629.1, FCSK, FAM149A, LINC00484, APEH, ENSG00000204860, SP5, PIN1, ENSG00000267552, SEPTIN7P2, KLHL36, UBE2F-SCLY, CHCHD10, ADHFE1, ENSG00000258881, TUBB4A, CBR3-AS1, NRGN, RSPRY1, ZNF516-DT, ECPAS,
LINC01779, SRSF1, KALRN, ENSG00000229751, RABGGTB, WDR82, CNNM3, AL645941.1, ARHGEF40, ISM2, ZNF740, R3HCC1L, FZD7, CD99, ARHGAP44-AS1, PABPN1, CHD1, ENSG00000267519, LRRC8C, ZC4H2, ERI2, ANKHD1-DT, MIR638, STPG1, WAS,
NLRP6, POFUT2, EGFL8, OSGEPL1, SLC25A12, SYT7, GUCY1B1, ENSG00000259115, MBD5, PAX2

Factor: GLIS1 (GLIS family zinc finger 1)
